Spasm
Homo sapiens, Rat Genome Database disease ontology annotations

An involuntary contraction of a muscle or group of muscles. Spasms may involve SKELETAL MUSCLE or SMOOTH MUSCLE.

Identifier: DOID:9006743
Synonyms: Ciliary Body Spasm; Ciliary Body Spasms; Generalized Spasm; Generalized Spasms; Muscle Spasm; Muscle Spasms
Parent terms: is a Neuromuscular Manifestations
Child terms with annotated genes: Behr syndrome (1); Trismus (11); Hemifacial Spasm (1)
Evidence codes: EXP inferred from experiment; IAGP association of genotype and phenotype

Genes annotated directly (33):
- ABCC9 (ATP binding cassette subfamily C member 9): IAGP from ClinVar PMID:22608503
- CCDC78 (coiled-coil domain containing 78): IAGP from ClinVar PMID:25741868
- CCND2 (cyclin D2): IAGP from ClinVar PMID:24705253
- CFTR (CF transmembrane conductance regulator): IAGP from ClinVar PMID:12955726; IAGP from ClinVar PMID:16199547
- CLCN1 (chloride voltage-gated channel 1): IAGP from ClinVar PMID:10737121
- COL4A1 (collagen type IV alpha 1 chain): IAGP from ClinVar PMID:23225343
- CYP24A1 (cytochrome P450 family 24 subfamily A member 1): IAGP from ClinVar PMID:21675912
- DMD (dystrophin): IAGP from ClinVar PMID:16770791
- DNMT3A (DNA methyltransferase 3 alpha): IAGP from ClinVar
- DYNC2I1 (dynein 2 intermediate chain 1): IAGP from ClinVar PMID:25741868
- EDA (ectodysplasin A): IAGP from ClinVar PMID:16583127
- ERCC6 (ERCC excision repair 6, chromatin remodeling factor): IAGP from ClinVar PMID:25741868
- GCG (glucagon): EXP from CTD PMID:7192515
- HHAT (hedgehog acyltransferase): IAGP from ClinVar
- HNF1A (HNF1 homeobox A): IAGP from ClinVar PMID:25741868
- KCNA1 (potassium voltage-gated channel subfamily A member 1): IAGP from ClinVar PMID:28492532
- LAMA2 (laminin subunit alpha 2): IAGP from ClinVar PMID:25741868
- MME (membrane metalloendopeptidase): IAGP from ClinVar PMID:25741868
- MT-ND6 (mitochondrially encoded NADH dehydrogenase 6): IAGP from ClinVar PMID:25741868
- NSD2 (nuclear receptor binding SET domain protein 2): IAGP from ClinVar PMID:25741868
- OXT (oxytocin/neurophysin I prepropeptide): EXP from CTD PMID:2444298
- POC1A (POC1 centriolar protein A): IAGP from ClinVar PMID:25741868
- PTEN (phosphatase and tensin homolog): IAGP from ClinVar PMID:25741868
- PYROXD1 (pyridine nucleotide-disulphide oxidoreductase domain 1): IAGP from ClinVar PMID:25741868
- RYR1 (ryanodine receptor 1): IAGP from ClinVar PMID:20583297
- SBF1 (SET binding factor 1): IAGP from ClinVar PMID:25741868; IAGP from ClinVar PMID:28492532; IAGP from ClinVar PMID:41737274
- SCAF4 (SR-related CTD associated factor 4): IAGP from ClinVar PMID:25741868
- SCN10A (sodium voltage-gated channel alpha subunit 10): IAGP from ClinVar PMID:25741868
- SCN1A (sodium voltage-gated channel alpha subunit 1): IAGP from ClinVar PMID:14738421
- SLC20A2 (solute carrier family 20 member 2): IAGP from ClinVar PMID:23334463
- SLC38A8 (solute carrier family 38 member 8): IAGP from ClinVar PMID:25741868
- SPG11 (SPG11 vesicle trafficking associated, spatacsin): IAGP from ClinVar PMID:25741868
- TFG (trafficking from ER to golgi regulator): IAGP from ClinVar PMID:22883144

Further genes annotated to more specific terms (13):
MYH8, IL6, OPA1, CRLF1, CREBBP, KLHL7, SLC25A42, LOC126862494, BCHE, CLCF1, MYHAS, FBN2, NOD2
